Gene set: rRNA binding (GO:0019843)
Species: Caenorhabditis elegans
Database: WormEnrichr library Coexpression Predicted GO Molecular Function 2018
Set type: genes predicted for the term from their co-expression with genes already linked to it

Genes (192):
abce-1, ads-1, alkb-1, aprt-1, arx-4, arx-5, asg-1, asg-2, atad-3, bca-2, C01G10.7, C14B9.10, C25G4.2, C34C12.8, C46G7.1, C47G2.3, coa-6, coq-3, cps-6, cri-3, cyc-2.1, cyn-1, cyn-3, cyn-7, daf-31,
daf-41, dars-1, dhod-1, dis-3, dkc-1, dnj-21, dpm-1, drr-2, ears-1, ech-5, ech-7, eelo-2, eif-1, eif-2alpha, eif-3.D, eif-3.E, eif-3.F, eif-3.G, eif-3.H, eif-3.K, eif-6, emg-1, erfa-1, exos-7, F09E5.3,
F37F2.2, F52C12.6, F55F8.3, F59E12.15, fars-1, fars-2, fars-3, fbf-2, fdps-1, fkb-6, gex-4, gfm-1, gtf-2H4, H20J04.9, his-35, his-71, hpo-18, iars-1, iars-2, ife-1, ife-2, iffb-1, iscu-1, ivd-1, K04C2.2,
K12H4.3, kat-1, lars-2, lpd-6, M04B2.4, mac-1, mai-2, map-2, mcat-1, metl-1, mpc-1, mppa-1, mppb-1, mrpl-11, mrpl-13, mrpl-16, mrpl-39, mrps-11, mrps-6, mrps-7, mtss-1, nape-1, natb-1, nduf-7, nduf-9,
ndus-8, nobh-1, nsun-1, nsun-2, nsun-5, ola-1, pars-1, pas-4, pas-7, pinn-1, pro-2, psme-3, pus-1, pyp-1, R06C1.4, R07E4.3, R12E2.13, R74.7, rab-19, rab-39, rab-6.1, rack-1, ran-5, rbd-1, rbm-28,
rnf-113, rpc-25, rpl-10a, rpl-13, rpl-13A, rpl-18, rpl-23, rpl-30, rpl-35, rpl-37.1, rpl-37.2, rpl-5, rpl-7A, rplp-0, rplp-1, rpoa-2, rps-13, rps-14, rps-26, rps-27A, rps-29, rps-3, rps-5, rps-9, rpt-6,
sars-2, scpl-4, sdhd-1, sec-61.B, sec-61.G, set-29, slc-25A37, snu-13, sod-2, T02H6.11, T10F2.2, T22D1.3, T27E9.2, tag-151, tars-1, tba-4, tct-1, timm-23, tin-10, tin-13, tomm-20, tufm-1, tufm-2, tut-1, ubh-4,
ubq-2, ucr-11, ufc-1, umps-1, vha-1, vha-9, xpa-1, Y22D7AL.10, Y48A6B.3, Y48B6A.13, Y53C12B.1, Y53G8AR.8, Y61A9LA.10, Y82E9BR.14, ZK1127.4, ZK1127.5, znf-593
